Organism: Sus scrofa
Source: Gene Ontology annotations
Aspect: molecular function
Evidence codes: IEA electronic annotation

Genes annotated directly (2):
- HAL: enables, IEA
- SGSM2 (small G protein signaling modulator 2): enables, IEA

Further genes annotated to more specific terms (3):
SDSL, FTCD, SDS

GO term: ammonia-lyase activity
Catalysis of the release of ammonia by the cleavage of a carbon-nitrogen bond or the reverse reaction with ammonia as a substrate.
Identifier: GO:0016841
Parent terms: is a carbon-nitrogen lyase activity
Child terms with annotated genes: L-serine ammonia-lyase activity (3); histidine ammonia-lyase activity (1); threonine deaminase activity (2); D-serine ammonia-lyase activity (1); formimidoyltetrahydrofolate cyclodeaminase activity (1)
